# CUX2 (cut like homeobox 2)

Organism: Homo sapiens
Source: ChEA3 tissue library, prostate
Content: genes co-expressed with the factor in samples of this tissue

Co-expressed genes (300):
HECTD4 MCF2L PNPLA7 SHANK2 CRACR2A PTPRN2 NR4A1 FRMD4A CGNL1 PPP1R13B SYT7 PHF21B LRP1 SLC22A23 SDK2 FARP1 KMT2D PDZRN3 KATNIP SYT17 SLC25A42 ANO7 UTRN RREB1 TMEM63A
SLC45A3 ACSS1 KIF13B ZBTB16 BCAM TRAPPC12 ENOSF1 CACNA1C KDM4B SLC27A1 NWD1 GREB1 CRY2 DIP2A VMAC PHLDB3 DNAH1 ZNF875 VIPR1 PROB1 HDAC4 SIPA1L3 ITPKB ARID1B TNS1
TRPM4 KLK2 EFCAB12 SORBS2 SNRNP70 MLLT6 RABEP2 MYO15B TACC2 ASPG FOS SNED1 PLEKHH1 NUMA1 DACH1 CREBBP MAML3 MZF1 C2CD3 RP11-188C12.2 PPM1H MTMR3 ZZEF1 PIGL DNHD1
DOP1B UBAP1L RP11-5A19.5 ARHGAP8 NSUN7 FBXL8 SRRM2 CPNE4 NEIL1 WNK2 CHRNA2 PRR34 TNS2 LENG8 TEP1 PPP1R12B KLK4 CICP14 CSGALNACT1 ACCS RERE INSR CAMKK2 SHC2 HIC1
TSHZ2 GALNT17 IGF1R GARRE1 C15orf40 VPS53 PLEKHM1P1 CACNA1H C2 LA16C-431H6.6 SPDYE16 MACF1 CREB3L1 ZFP36 CBFA2T2 IRS2 TNRC6B SETBP1 RBM47 L3MBTL1 RALGAPA2 LRIG1 DIP2C-AS1 SEC31B MYO1F
ZNF814 SGSH ANKS3 SLC16A8 CFLAR NRIP2 GTF2IRD2 CCDC40 EXD3 TPCN2 CSAD AFF1 ENTREP1 ACACB SMG1P4 LDLRAD4 CCDC154 KDM5D PCSK7 CIITA BBS5 GTF2IRD2B ZBTB20 SLC2A10 ELAPOR1
GLB1L3 BICRA WDR27 HSF4 ADRB1 DLGAP1 POLR3E TMPRSS2 ZNF532 VPS13D SEC16A MAU2 REPS2 AKNA FBXL20 GRK3 AKAP13 TMEM178B TNRC6C CSRP1 ATXN1 CRISPLD2 NEDD4L ZHX2 SGSM2
SVIL MAPK10 TSPOAP1 TBC1D8 EP400 CSPG4P12 ZNF827 ATXN2 RP11-192H23.4 POLR2J3 SLC22A20P LRCH3 DDX17 WNK4 NPIPB4 STAT6 PHYKPL ARHGEF7 PARVA PSMG4 SORBS1 SMG1P3 NCOR2 EVC CLEC16A
KCND3 METTL21A ARHGEF38 SMG1P1 ITPR1 SYMPK TUBGCP6 PACS1 STARD9 RASEF OGG1 DUSP1 NLRC3 TTLL3 BOC TSSC2 BCAS3 CHST12 RP11-274B21.1 ZNF609 KANSL1 PAPPA MRTFB PXMP4 UNC80
AHNAK PARD3B STAG3L3 GNE NBPF9 MYH11 SLC23A2 BCL2L2 CATSPER2 STON1 SETD1B NT5DC3 MGRN1 EEF2K ECHDC2 PHLDB1 SZT2 SMARCA2 RP11-974F13.5 ZNF587 NFASC IQSEC1 NBEA PDE3B ZNF423
ACAP1 SMG6 CLMN XBP1 TNRC18 RAB3B KIAA1217 GK5 EZH1 RILPL2 TAGLN AFDN SIK2 ARHGEF17 NPIPB5 PKD1P6 IGFBP5 NHSL2 TCF7 ZC3H7B MLPH SATB1 EHMT1 CCDC149 MYO9A
VSTM4 FBN1 RAPGEF3 TRIM56 MIDEAS ZNF704 SIDT2 LRRC37A2 TMEM198B ACOX3 TRANK1 PBX1 MPDZ MDM4 FAM120B AAK1 FAM13C NISCH HOOK3 CDKL5 EP300 DTX2P1 SPDYE2 STEAP4 LPP
